ferredoxin-NADP+ reductase activity
Bos taurus, Gene Ontology annotations

Catalysis of the reaction: 2 reduced [2Fe-2S]-[ferredoxin] + NADP+ + H+ = 2 oxidized [2Fe-2S]-[ferredoxin] + NADPH.

Identifier: GO:0004324
Synonyms: ferredoxin-NADP reductase activity
Parent terms: is a ferredoxin-[NAD(P)H] reductase activity
Aspect: molecular function
Evidence codes: IBA biological aspect of ancestor; IDA direct assay; IEA electronic annotation; ISS sequence or structural similarity

Genes annotated directly (1):
- FDXR (ferredoxin reductase): enables, IDA PMID:15110249; IEA; ISS; IBA
